Transcription factor: ZNF230 (zinc finger protein 230)
Species: Homo sapiens
Database: ChEA3, Enrichr query co-occurrence library
Content: the 300 genes that most often appear with the factor in gene lists submitted for enrichment analysis

Co-occurring genes (298):
EGR1 ZNF222 NCOA3 ZNF223 ZNF224 ZNF227 ZNF45 ZNF226 HOOK2 ZNF112 ZNF155 ZNF221 ZNF350 ZNF235 CTDSP2 COLEC11 AURKB AKAP12 FOS ZNF234 HHAT PDPK1 SERPINB8 TRAF3 ZNF420
ZNF701 ZNF180 ZNF567 ZNF283 ZNF83 ZNF585B ZNF284 ARHGAP42 ZNF285 SAMD9 ZNF566 DNAJB4 EFNA2 ITM2C ZNF404 ZNF606 ZNF461 BHLHE40 ZNF440 IFIT1 LCOR PPP1R15A KRCC1 KLF6 PRKCSH
JUN ARRDC3 FEM1C TCF7L2 ZNF570 ZNF432 POLR1G ZNF585A ZNF615 IFI44L CCNE2 ZNF614 BTG2 DDR2 CREB5 PCDHB16 ZNF571 ZNF493 PMAIP1 ZNF700 ZNF345 LRIG1 CLK4 SEMA3C MORC3
ZNF441 PRNP RGS2 MELTF CYP1B1 CFLAR CNEP1R1 ZNF468 ZNF302 ZNF136 ZNF527 CXCL10 ZNF684 ZNF229 SP100 PGAP1 HIPK3 PIGU SRCAP CELSR1 SMCHD1 ZNF266 ZNF91 ZNF569 BCL6
ZNF480 ZNF624 ZNF616 ZNF763 ZNF443 KLF12 HECA SLC7A11 VSIG2 DDIT4 ABCA1 SLC2A3 DUSP12 ZNF568 ZNF613 AHNAK PXDN ZHX1 CXCL8 ZNF140 ZNF776 ZNF530 IFI6 IFIT5 CDKN1A
FNDC3B PRKACB POPDC1 ENC1 ZNF267 ZNF699 ZNF331 ZNF197 ZNF107 ZNF607 CEP19 NR4A2 FOSB ZNF260 EFNB2 TOP2A PLK2 CEMIP2 ZNF780A ZNF160 ZNF529 ZNF43 KNL1 IFI44 ZFP14
ADM DAAM1 OSER1 ZNF117 SAMD9L HIF1A RREB1 ZNF416 ASPM TXNIP ZNF200 KLF10 KIF11 ZNF470 ZNF383 ZFP30 MRPL36 ID2 PGF ANXA1 ZNF14 ZNF233 ZNF419 ZNF780B CEP128
GDF15 CENPF ATP9A DPP4 CYBRD1 ZFP37 HOOK1 ID3 DDX60 DLEC1 XRN1 LYST PRP4K ZNF329 BBS10 CYP21A2 TNS1 ATP2B4 SNX16 ISG15 FZD9 CADPS2 SH3PXD2A ZNF184 ZNF12
ZNF596 JUNB GADD45B SGO2 NAB1 FGFR1 CEBPD IFIT2 IFIT3 DDX60L IFI16 ZNF100 ZNF850 SLC38A1 XK SLFN5 DLGAP5 ZNF546 ZNF772 E2F8 PKN1 WSB1 ZNF528 ZNF347 SECISBP2L
KYNU ZEB2 ITPRID2 ARHGAP11A MAFB CHEK2 BIRC3 TNFAIP3 GNPDA1 DOCK4 NAMPT KIF20B ZNF300 ZNF551 ZNF675 ZNF256 ZNF682 ZNF844 ZNF836 LFNG PLPPR3 GBP3 RIGI MYC TUBA1A
CPEB3 JRKL MAN1A1 ZNF253 ZNF573 ZNF486 MEGF9 AQP3 CHD9 ATAD2 SMIM29 ZNF254 ZNF429 ZNF439 PTP4A3 GPNMB SOCS3 TSC1 NMI EPM2AIP1 TSC22D3 ARID5B SOS2 MEF2C LITAF
ZNF586 ZNF829 ZNF28 POLR1B SDCBP CCNG2 HERC5 MLF2 ARRDC4 ADGRG1 RORA KIF15 PHLDA1 HMGCR IL6ST MYO10 ZNF84 APOL2 ZNF600 ZNF564 HNRNPU TPX2 MXD1
